PD170483
Homo sapiens, Probes & Drugs

Targets (4):
- IGF1R (insulin like growth factor 1 receptor): biochemical pActivity 8.15
- ALK (ALK receptor tyrosine kinase): covalent; biochemical pActivity 9.07; cellular pActivity 9.07
- INSR (insulin receptor): biochemical pActivity 7.9
- FLT3 (fms related receptor tyrosine kinase 3): biochemical pActivity 6.06
